ethinyl estradiol
Homo sapiens, DSigDB

Evidence: PubChem bioassay activity

Targets (16):
- AR (androgen receptor): Ratio Potency (uM) 0.746844 uM; Ratio Potency (uM) 2.39145 uM; Ratio Potency (uM) 2.43702 uM; Potency 3.0107 uM
- CASP1 (caspase 1)
- CXCL8 (C-X-C motif chemokine ligand 8): Potency 74.978 uM
- CYP3A4 (cytochrome P450 family 3 subfamily A member 4): Potency 15.8489 uM
- ESR1 (estrogen receptor 1): Ratio Potency (uM) 0.000756751 uM; Ratio Potency (uM) 0.001 uM; Potency 0.0012 uM; Ratio Potency (uM) 0.0015664 uM
- GMNN (geminin DNA replication inhibitor): Potency 18.3564 uM; Potency 23.715 uM
- HSPB1 (heat shock protein family B (small) member 1): Ratio Potency (uM) 45.0325 uM
- IDH1 (isocitrate dehydrogenase (NADP(+)) 1): Potency 9.2 uM
- KCNQ1 (potassium voltage-gated channel subfamily Q member 1)
- NLRP1 (NLR family pyrin domain containing 1)
- NLRP3 (NLR family pyrin domain containing 3)
- NR1H4 (nuclear receptor subfamily 1 group H member 4): Potency 11.8823 uM
- NR1I2 (nuclear receptor subfamily 1 group I member 2): Potency 12.5893 uM; Potency 39.8107 uM
- NR3C1 (nuclear receptor subfamily 3 group C member 1): Potency 1.5377 uM; Potency 10.0 uM; Potency 12.5893 uM
- PPARD (peroxisome proliferator activated receptor delta)
- TDP1 (tyrosyl-DNA phosphodiesterase 1): Potency 14.9631 uM
